GO0000801 central element
Homo sapiens, miEAA, miRWalk GO mature

microRNAs (4):
hsa-miR-142-3p, hsa-miR-181a-5p, hsa-miR-26a-2-3p, hsa-miR-423-3p
